YBX2 (Homo sapiens): relations recorded in curated interaction databases

YBX2 interacts with ABHD8 (BioGRID) [PMID 33961781]; BMS1 (BioGRID) [PMID 33961781]; C1QBP (BioGRID) [PMID 33961781]; CASC3 (BioGRID) [PMID 33961781]; CCDC137 (BioGRID) [PMID 33961781]; CCDC86 (BioGRID) [PMID 33961781]; CD226 (BioGRID) [PMID 33961781]; CFTR (IntAct) [PMID 31324722]; CHERP (BioGRID) [PMID 33961781]; CLK3 (BioGRID) [PMID 33961781]; CMSS1 (BioGRID) [PMID 33961781]; CTBP2 (BioGRID) [PMID 30585266]; CTCF (BioGRID) [PMID 33961781]; DAXX (BioGRID) [PMID 33961781]; DDX18 (BioGRID) [PMID 33961781]; DDX21 (BioGRID) [PMID 33961781]; DDX24 (BioGRID) [PMID 33961781]; DDX27 (BioGRID) [PMID 33961781]; DDX28 (BioGRID) [PMID 33961781]; DDX31 (BioGRID) [PMID 33961781]; DDX39A (BioGRID) [PMID 32393512]; DDX55 (BioGRID) [PMID 33961781]; DHX30 (BioGRID) [PMID 33961781]; DHX36 (BioGRID) [PMID 33961781]; DHX37 (BioGRID) [PMID 33961781].
YBX2 interacts with DHX57 (BioGRID) [PMID 33961781]; DKC1 (BioGRID) [PMID 33961781]; DNAJC25 (BioGRID) [PMID 33961781]; ECT2 (BioGRID) [PMID 31586073]; ELAVL2 (IntAct/BioGRID) [PMID 28514442, 33961781]; ESR2 (BioGRID) [PMID 29509190]; FARS2 (BioGRID) [PMID 33961781]; FASTKD2 (BioGRID) [PMID 33961781]; FBXO33 (BioGRID) [PMID 33961781]; FBXW7 (BioGRID) [PMID 29346117]; FGF17 (BioGRID) [PMID 33961781]; FYTTD1 (BioGRID) [PMID 33961781]; GADD45GIP1 (BioGRID) [PMID 33961781]; GLE1 (BioGRID) [PMID 33961781]; GNL2 (BioGRID) [PMID 33961781]; GZF1 (BioGRID) [PMID 33961781]; H1-1 (IntAct/BioGRID) [PMID 26186194, 28514442, 33961781]; H1-2 (BioGRID) [PMID 33961781]; H1-3 (BioGRID) [PMID 33961781]; H1-4 (IntAct/BioGRID) [PMID 28514442, 33961781]; H1-6 (IntAct/BioGRID) [PMID 28514442, 33961781]; H1-7 (BioGRID) [PMID 33961781]; H2AB2 (BioGRID) [PMID 33961781]; H2AB3 (BioGRID) [PMID 33961781]; H2AC11 (BioGRID) [PMID 33961781].
YBX2 interacts with H2AC13 (BioGRID) [PMID 33961781]; H2AC15 (BioGRID) [PMID 33961781]; H2AC16 (BioGRID) [PMID 33961781]; H2AC17 (BioGRID) [PMID 33961781]; H2AC20 (BioGRID) [PMID 33961781]; H2AC21 (BioGRID) [PMID 33961781]; H2AX (IntAct/BioGRID) [PMID 28514442, 33961781]; HDAC11 (IntAct/BioGRID) [PMID 23752268]; HEXIM1 (BioGRID) [PMID 29845934]; HIF1AN (IntAct) [PMID 29426014]; HNRNPH1 (BioGRID) [PMID 26760575]; HNRNPK (BioGRID) [PMID 34133714]; HNRNPUL2 (BioGRID) [PMID 33961781, 35831314]; HP1BP3 (BioGRID) [PMID 33961781]; ICAM1 (BioGRID) [PMID 23463506]; IGF2BP2 (BioGRID) [PMID 33961781]; IGSF8 (BioGRID) [PMID 23463506]; KIF14 (BioGRID) [PMID 31586073]; KRI1 (BioGRID) [PMID 33961781]; KRR1 (BioGRID) [PMID 33961781]; LARP1 (BioGRID) [PMID 33961781]; LARP1B (BioGRID) [PMID 33961781]; LARP4 (BioGRID) [PMID 33961781]; LARP7 (BioGRID) [PMID 29845934, 33961781]; LIN28B (BioGRID) [PMID 33961781].
YBX2 interacts with LLPH (BioGRID) [PMID 33961781]; MALSU1 (BioGRID) [PMID 33961781]; MAPT (IntAct) [PMID 26269332]; MEPCE (BioGRID) [PMID 29845934, 33961781]; MIR1-1 (BioGRID) [PMID 28431233]; MIR1-2 (BioGRID) [PMID 28431233]; MIR106B (BioGRID) [PMID 28431233]; MIR10B (BioGRID) [PMID 28431233]; MIR128-1 (BioGRID) [PMID 28431233]; MIR128-2 (BioGRID) [PMID 28431233]; MIR138-2 (BioGRID) [PMID 28431233]; MIR141 (BioGRID) [PMID 28431233]; MIR155 (BioGRID) [PMID 28431233]; MIR15B (BioGRID) [PMID 28431233]; MIR16-1 (BioGRID) [PMID 28431233]; MIR16-2 (BioGRID) [PMID 28431233]; MIR17 (BioGRID) [PMID 28431233]; MIR18B (BioGRID) [PMID 28431233]; MIR199A1 (BioGRID) [PMID 28431233]; MIR199A2 (BioGRID) [PMID 28431233]; MIR19A (BioGRID) [PMID 28431233]; MIR19B1 (BioGRID) [PMID 28431233]; MIR200A (BioGRID) [PMID 28431233]; MIR200B (BioGRID) [PMID 28431233]; MIR200C (BioGRID) [PMID 28431233].
YBX2 interacts with MIR205 (BioGRID) [PMID 28431233]; MIR21 (BioGRID) [PMID 28431233]; MIR214 (BioGRID) [PMID 28431233]; MIR221 (BioGRID) [PMID 28431233]; MIR222 (BioGRID) [PMID 28431233]; MIR25 (BioGRID) [PMID 28431233]; MIR29B2 (BioGRID) [PMID 28431233]; MIR29C (BioGRID) [PMID 28431233]; MIR31 (BioGRID) [PMID 28431233]; MIR34A (BioGRID) [PMID 28431233]; MIR34B (BioGRID) [PMID 28431233]; MIR34C (BioGRID) [PMID 28431233]; MIR363 (BioGRID) [PMID 28431233]; MIR429 (BioGRID) [PMID 28431233]; MIR451A (BioGRID) [PMID 28431233]; MIR7-2 (BioGRID) [PMID 28431233]; MIR9-3 (BioGRID) [PMID 28431233]; MIR93 (BioGRID) [PMID 28431233]; MIRLET7A1 (BioGRID) [PMID 28431233]; MIRLET7A2 (BioGRID) [PMID 28431233]; MIRLET7B (BioGRID) [PMID 28431233]; MIRLET7C (BioGRID) [PMID 28431233]; MIRLET7D (BioGRID) [PMID 28431233]; MIRLET7E (BioGRID) [PMID 28431233]; MIRLET7F1 (BioGRID) [PMID 28431233].
YBX2 interacts with MIRLET7F2 (BioGRID) [PMID 28431233]; MIRLET7G (BioGRID) [PMID 28431233]; MIRLET7I (BioGRID) [PMID 28431233]; MKRN1 (BioGRID) [PMID 33961781]; MOV10 (BioGRID) [PMID 33961781]; MPHOSPH10 (BioGRID) [PMID 33961781]; MRPL1 (BioGRID) [PMID 33961781]; MRPL10 (BioGRID) [PMID 33961781]; MRPL11 (BioGRID) [PMID 33961781]; MRPL13 (BioGRID) [PMID 33961781]; MRPL15 (BioGRID) [PMID 33961781]; MRPL16 (BioGRID) [PMID 33961781]; MRPL17 (BioGRID) [PMID 33961781]; MRPL18 (BioGRID) [PMID 33961781]; MRPL19 (BioGRID) [PMID 33961781]; MRPL2 (BioGRID) [PMID 33961781]; MRPL20 (BioGRID) [PMID 33961781]; MRPL21 (BioGRID) [PMID 33961781]; MRPL22 (BioGRID) [PMID 33961781]; MRPL23 (BioGRID) [PMID 33961781]; MRPL24 (BioGRID) [PMID 33961781]; MRPL27 (BioGRID) [PMID 33961781]; MRPL28 (BioGRID) [PMID 33961781]; MRPL3 (BioGRID) [PMID 33961781, 35831314]; MRPL30 (BioGRID) [PMID 33961781].
YBX2 interacts with MRPL32 (BioGRID) [PMID 33961781]; MRPL37 (BioGRID) [PMID 33961781]; MRPL38 (BioGRID) [PMID 33961781]; MRPL39 (BioGRID) [PMID 33961781]; MRPL4 (BioGRID) [PMID 33961781]; MRPL40 (BioGRID) [PMID 33961781]; MRPL42 (BioGRID) [PMID 33961781]; MRPL43 (BioGRID) [PMID 33961781]; MRPL44 (BioGRID) [PMID 33961781]; MRPL45 (BioGRID) [PMID 33961781]; MRPL47 (BioGRID) [PMID 33961781]; MRPL49 (BioGRID) [PMID 33961781]; MRPL50 (BioGRID) [PMID 33961781]; MRPL51 (BioGRID) [PMID 33961781]; MRPL55 (BioGRID) [PMID 33961781]; MRPL57 (BioGRID) [PMID 33961781]; MRPL58 (BioGRID) [PMID 33961781]; MRPL9 (BioGRID) [PMID 33961781]; MRPS11 (BioGRID) [PMID 33961781]; MRPS18A (BioGRID) [PMID 33961781]; MRPS18B (BioGRID) [PMID 33961781]; MRPS2 (BioGRID) [PMID 33961781]; MRPS22 (BioGRID) [PMID 33961781]; MRPS26 (BioGRID) [PMID 33961781]; MRPS30 (BioGRID) [PMID 33961781].
YBX2 interacts with MRPS31 (BioGRID) [PMID 33961781]; MRPS35 (BioGRID) [PMID 33961781]; MRPS7 (BioGRID) [PMID 33961781]; MRPS9 (BioGRID) [PMID 33961781]; MTERF3 (BioGRID) [PMID 33961781]; MYBBP1A (BioGRID) [PMID 33961781]; NCBP3 (BioGRID) [PMID 33961781]; NEIL1 (BioGRID) [PMID 33961781]; NEK4 (IntAct/BioGRID) [PMID 25798074]; NGRN (BioGRID) [PMID 33961781]; NIFK (IntAct/BioGRID) [PMID 26186194, 28514442, 33961781]; NKRF (BioGRID) [PMID 33961781]; NOC4L (BioGRID) [PMID 33961781]; NOL12 (BioGRID) [PMID 33961781]; NOP10 (BioGRID) [PMID 33961781]; NOP14 (BioGRID) [PMID 33961781]; NR4A1 (BioGRID) [PMID 33087562]; NSA2 (BioGRID) [PMID 33961781]; PABPC4L (BioGRID) [PMID 33961781]; PABPC5 (BioGRID) [PMID 33961781]; PAK4 (IntAct) [PMID 29100370]; PCBP2 (BioGRID) [PMID 34133714]; PHAX (BioGRID) [PMID 33961781]; POP1 (BioGRID) [PMID 33961781]; PPAN (IntAct/BioGRID) [PMID 28514442, 33961781].
YBX2 interacts with PRC1 (BioGRID) [PMID 31586073]; PRDM10 (BioGRID) [PMID 33961781]; PRDM15 (BioGRID) [PMID 33961781]; PRDM5 (IntAct/BioGRID) [PMID 28514442, 33961781]; PRR3 (BioGRID) [PMID 33961781]; PTCD1 (BioGRID) [PMID 33961781]; PTCD3 (BioGRID) [PMID 33961781]; PUM2 (BioGRID) [PMID 33961781]; PURA (BioGRID) [PMID 33961781]; PURB (BioGRID) [PMID 33961781]; PURG (BioGRID) [PMID 33961781]; RBM19 (BioGRID) [PMID 33961781]; RBM22 (BioGRID) [PMID 34133714]; RBMS2 (BioGRID) [PMID 33961781]; RBMXL1 (BioGRID) [PMID 33961781]; RCC1L (BioGRID) [PMID 33961781]; REXO4 (BioGRID) [PMID 33961781]; RNF113A (BioGRID) [PMID 35819319]; RPF1 (BioGRID) [PMID 33961781]; RPL17 (BioGRID) [PMID 33961781]; RPL19 (BioGRID) [PMID 33961781]; RPL26L1 (BioGRID) [PMID 33961781]; RPL31 (BioGRID) [PMID 33961781]; RPL36AL (BioGRID) [PMID 33961781]; RPL37 (BioGRID) [PMID 33961781].
YBX2 interacts with RPS10 (BioGRID) [PMID 33961781]; RPS15 (BioGRID) [PMID 33961781]; RPS16 (BioGRID) [PMID 33961781]; RPS17 (BioGRID) [PMID 33961781]; RPS18 (BioGRID) [PMID 33961781]; RPS2 (IntAct/BioGRID) [PMID 26186194, 28514442, 33961781]; RPS20 (BioGRID) [PMID 33961781]; RPS3 (BioGRID) [PMID 33961781, 35831314]; RPS3A (BioGRID) [PMID 33961781]; RPS5 (BioGRID) [PMID 33961781]; RPS6 (BioGRID) [PMID 33961781]; RPS9 (BioGRID) [PMID 33961781]; RPUSD3 (BioGRID) [PMID 33961781]; RPUSD4 (BioGRID) [PMID 33961781]; RRP12 (BioGRID) [PMID 33961781]; RSBN1 (BioGRID) [PMID 33961781]; RSBN1L (BioGRID) [PMID 33961781]; RSL1D1 (BioGRID) [PMID 33961781]; SF3B1 (BioGRID) [PMID 33961781]; SF3B2 (BioGRID) [PMID 33961781]; SREK1 (BioGRID) [PMID 33961781]; SRSF1 (BioGRID) [PMID 33961781]; SRSF4 (BioGRID) [PMID 33961781]; SRSF5 (BioGRID) [PMID 33961781]; SRSF6 (BioGRID) [PMID 33961781].
YBX2 interacts with STAU1 (BioGRID) [PMID 33961781]; STAU2 (BioGRID) [PMID 33961781]; STRBP (BioGRID) [PMID 33961781]; SUPT5H (BioGRID) [PMID 34133714]; SYNCRIP (BioGRID) [PMID 33961781]; THAP12 (BioGRID) [PMID 33961781]; TOE1 (BioGRID) [PMID 33961781]; TRIM50 (BioGRID) [PMID 28431233]; TRIM71 (BioGRID) [PMID 33961781]; TRUB2 (BioGRID) [PMID 33961781]; TUT4 (BioGRID) [PMID 34133714]; U2SURP (BioGRID) [PMID 33961781]; UTP23 (BioGRID) [PMID 33961781]; YARS2 (BioGRID) [PMID 33961781]; YBX1 (IntAct/BioGRID) [PMID 23986595, 33961781]; YBX3 (BioGRID) [PMID 33961781]; YTHDC1 (BioGRID) [PMID 33961781]; YTHDC2 (BioGRID) [PMID 33961781]; ZBTB11 (BioGRID) [PMID 33961781]; ZBTB24 (BioGRID) [PMID 33961781]; ZC3H8 (BioGRID) [PMID 33961781]; ZC3HAV1 (BioGRID) [PMID 33961781]; ZCCHC3 (BioGRID) [PMID 33961781]; ZCCHC9 (BioGRID) [PMID 33961781]; ZCRB1 (IntAct/BioGRID) [PMID 28514442, 33961781].
YBX2 interacts with ZFP91 (BioGRID) [PMID 33961781]; ZFR (BioGRID) [PMID 33961781]; ZKSCAN8 (BioGRID) [PMID 33961781]; ZNF184 (BioGRID) [PMID 33961781]; ZNF22 (BioGRID) [PMID 33961781]; ZNF346 (BioGRID) [PMID 33961781]; ZNF354A (BioGRID) [PMID 33961781]; ZNF574 (BioGRID) [PMID 33961781]; ZNF624 (BioGRID) [PMID 33961781]; ZNF629 (BioGRID) [PMID 33961781]; ZNF668 (BioGRID) [PMID 33961781]; ZNF711 (BioGRID) [PMID 33961781]; ZNF768 (BioGRID) [PMID 33961781]; ZNF777 (BioGRID) [PMID 33961781]; ZRANB1 (BioGRID) [PMID 35944360]; ZSCAN25 (BioGRID) [PMID 33961781].